corticotropin-releasing hormone binding
Homo sapiens, Gene Ontology annotations

Binding to corticotropin-releasing hormone, a polypeptide hormone involved in the stress response. It is released by the hypothalamus and stimulates the release of corticotropin by the anterior pituitary gland.

Identifier: GO:0051424
Synonyms: corticoliberin binding; corticotropin-releasing factor binding; CRF binding; CRH binding
Parent terms: is a peptide hormone binding
Aspect: molecular function
Evidence codes: IBA biological aspect of ancestor; IDA direct assay; IEA electronic annotation; IPI physical interaction

Genes annotated directly (2):
- CRHBP (corticotropin releasing hormone binding protein): enables, IPI with CRH PMID:18234674; IDA PMID:1846945; IEA; IBA
- CRHR1 (corticotropin releasing hormone receptor 1): enables, IBA
